Organism: Mus musculus
Source: miEAA, miRTarBase mature

microRNAs (3):
mmu-miR-190a-5p, mmu-miR-19b-3p, mmu-miR-541-5p

microRNA set: Mink1
